# protein localization to chromatin

Organism: Drosophila melanogaster
Source: Gene Ontology annotations
Aspect: biological process
Evidence codes: IDA direct assay

Any process in which a protein is transported to, or maintained at, a part of a chromosome that is organized into chromatin.

Genes annotated directly (3):
- His2Av (Histone H2A variant): involved in, IDA PMID:21444826
- IntS8 (Integrator 8): involved in, IDA (has input mts) PMID:32966759
- msl-2 (male-specific lethal 2): involved in, IDA PMID:18724933; IDA PMID:27580037; IDA (part of dosage compensation by hyperactivation of X chromosome) PMID:33208948

Further genes annotated to more specific terms (3):
Gas41, su(Hw), Su(var)205

Identifier: GO:0071168
Synonyms: protein localisation to chromatin
Parent terms: is a protein localization to chromosome
Child terms with annotated genes: protein localization to heterochromatin (1); protein localization to euchromatin (2)
